Organism: Mus musculus
Source: miEAA, GO Annotations indirect mature

microRNAs (1):
mmu-miR-7a-5p

microRNA set: regulation of SMAD protein complex assembly (GO:0010990)
